Organism: Homo sapiens
Source: DISEASES (Jensen lab), knowledge channel; confidence from 1 to 5

Genes annotated directly (1):
- FA2H (fatty acid 2-hydroxylase): confidence 5, MedlinePlus

Term: hereditary spastic paraplegia 35
A hereditary spastic paraplegia that has material basis in mutation in the FA2H gene on chromosome 16q23.1.
Identifier: DOID:0110786
Synonyms: autosomal recessive spastic paraplegia 35; autosomal recessive spastic paraplegia 35, with or without neurodegeneration; autosomal recessive spastic paraplegia type 35; dysmyelinating leukodystrophy and spastic paraparesis; dysmyelinating leukodystrophy and spastic paraparesis with or without dystonia; FA2H-RELATED CONDITION
Parent terms: is a autosomal recessive disease; is a hereditary spastic paraplegia
